GO term: endoplasmic reticulum exit site
Species: Candida albicans SC5314
Database: Gene Ontology annotations
Description: An endoplasmic reticulum part at which COPII-coated vesicles are produced.
Identifier: GO:0070971
Synonyms: ER exit site; transitional ER
Parent terms: is a cellular anatomical structure; part of endoplasmic reticulum
Aspect: cellular component
Evidence codes: IBA biological aspect of ancestor

Genes annotated directly: is active in, IBA (8):
CAALFM_C203410WA, CAALFM_C302080WA, CAALFM_C503140CA, CAALFM_C701660CA, PGA63, SAR1, SEC23, SEC24
